Organism: Mus musculus
Source: miEAA, GO Annotations indirect mature

microRNAs (55):
mmu-let-7b-5p, mmu-miR-1187, mmu-miR-1195, mmu-miR-1198-5p, mmu-miR-1199-5p, mmu-miR-122-5p, mmu-miR-133a-5p, mmu-miR-137-3p, mmu-miR-146b-5p, mmu-miR-149-5p, mmu-miR-153-3p, mmu-miR-15a-5p, mmu-miR-17-5p, mmu-miR-181a-5p, mmu-miR-1a-3p, mmu-miR-20a-5p, mmu-miR-23b-3p, mmu-miR-24-3p, mmu-miR-26a-5p, mmu-miR-27b-3p, mmu-miR-297a-5p, mmu-miR-297b-5p, mmu-miR-297c-5p, mmu-miR-298-5p, mmu-miR-3089-5p,
mmu-miR-30e-5p, mmu-miR-324-3p, mmu-miR-329-3p, mmu-miR-335-3p, mmu-miR-340-5p, mmu-miR-344d-3p, mmu-miR-344e-3p, mmu-miR-362-3p, mmu-miR-363-3p, mmu-miR-3964, mmu-miR-410-3p, mmu-miR-425-5p, mmu-miR-466a-5p, mmu-miR-466d-5p, mmu-miR-466e-5p, mmu-miR-466f-3p, mmu-miR-466i-3p, mmu-miR-466i-5p, mmu-miR-466k, mmu-miR-466l-3p, mmu-miR-466l-5p, mmu-miR-466p-5p, mmu-miR-511-3p, mmu-miR-5135, mmu-miR-539-5p,
mmu-miR-541-5p, mmu-miR-686, mmu-miR-706, mmu-miR-709, mmu-miR-92a-3p

microRNA set: atrioventricular canal development (GO:0036302)
